Triglyceride catabolism
Rattus norvegicus, Reactome, Enrichment Map gene sets

Identifier: 10184847
Note: members projected from human orthologs

Genes (12):
Fabp3, Fabp1, Pnpla4, Fabp9, Fabp2, Fabp6, Fabp12, Pnpla5, Fabp7, Gpd2, Fabp5, Fabp4
